Organism: Homo sapiens
Source: Enrichr library PheWeb 2019
Set type: genes mapped to variants associated with a trait
Resource: http://pheweb.sph.umich.edu/

Genes (14):
- PRKCB (protein kinase C beta)
- B3GALT1 (beta-1,3-galactosyltransferase 1)
- FUT9 (fucosyltransferase 9)
- THBS2 (thrombospondin 2)
- FKBP1A (FKBP prolyl isomerase 1A)
- UNC79 (unc-79 subunit of NALCN channel complex)
- IRS1 (insulin receptor substrate 1)
- SLC47A1 (solute carrier family 47 member 1)
- SLC1A3 (solute carrier family 1 member 3)
- ME3 (malic enzyme 3)
- COL6A3 (collagen type VI alpha 3 chain)
- TMEM123 (transmembrane protein 123)
- SLITRK3 (SLIT and NTRK like family member 3)
- THSD7A (thrombospondin type 1 domain containing 7A)

Gene list: Peritoneal or intestinal adhesions
